# protein kinase regulator activity

Organism: Homo sapiens
Source: Harmonizome dataset GO Molecular Function Annotations 2015
Set type: molecular function

Modulates the activity of a protein kinase, an enzyme which phosphorylates a protein. (Gene Ontology, GO_0019887)

Genes (123):
- PRKAG1 (protein kinase AMP-activated non-catalytic subunit gamma 1)
- CKS2 (CDC28 protein kinase regulatory subunit 2)
- GMFG (glia maturation factor gamma)
- AFAP1L2 (actin filament associated protein 1 like 2)
- SOCS3 (suppressor of cytokine signaling 3)
- ABI1 (abl interactor 1)
- IBTK (inhibitor of Bruton tyrosine kinase)
- CD24 (CD24 molecule)
- PRKAR2B (protein kinase cAMP-dependent type II regulatory subunit beta)
- NPM1 (nucleophosmin 1)
- HEXIM1 (HEXIM P-TEFb complex subunit 1)
- CAMK2N1 (calcium/calmodulin dependent protein kinase II inhibitor 1)
- YWHAG (tyrosine 3-monooxygenase/tryptophan 5-monooxygenase activation protein gamma)
- CCNE2 (cyclin E2)
- STRADA (STE20 related adaptor alpha)
- NCK1 (NCK adaptor protein 1)
- MARK2 (microtubule affinity regulating kinase 2)
- RGCC (regulator of cell cycle)
- PKIB (cAMP-dependent protein kinase inhibitor beta)
- STK11 (serine/threonine kinase 11)
- GPRC5B (G protein-coupled receptor class C group 5 member B)
- SPRED1 (sprouty related EVH1 domain containing 1)
- CEP43 (centrosomal protein 43)
- ALS2 (alsin Rho guanine nucleotide exchange factor ALS2)
- APC (APC regulator of Wnt signaling pathway)
- LTF (lactotransferrin)
- CCNQ (cyclin Q)
- CDKN2B (cyclin dependent kinase inhibitor 2B)
- WNK1 (WNK lysine deficient protein kinase 1)
- DUSP19 (dual specificity phosphatase 19)
- SOCS6 (suppressor of cytokine signaling 6)
- CDKN2C (cyclin dependent kinase inhibitor 2C)
- SH3BP5 (SH3 domain binding protein 5)
- PRKAR2A (protein kinase cAMP-dependent type II regulatory subunit alpha)
- DUS2 (dihydrouridine synthase 2)
- MAPK8IP1 (mitogen-activated protein kinase 8 interacting protein 1)
- CHP1 (calcineurin like EF-hand protein 1)
- RACK1 (receptor for activated C kinase 1)
- IGF2 (insulin like growth factor 2)
- ELP4 (elongator acetyltransferase complex subunit 4)
- SOCS1 (suppressor of cytokine signaling 1)
- PARP16 (poly(ADP-ribose) polymerase family member 16)
- SPRY2 (sprouty RTK signaling antagonist 2)
- RAPGEF3 (Rap guanine nucleotide exchange factor 3)
- PRKRIP1 (PRKR interacting protein 1)
- ELP1 (elongator acetyltransferase complex subunit 1)
- CDK5R1 (cyclin dependent kinase 5 regulatory subunit 1)
- PKIA (cAMP-dependent protein kinase inhibitor alpha)
- CDKN1A (cyclin dependent kinase inhibitor 1A)
- NRG3 (neuregulin 3)
- CAB39 (calcium binding protein 39)
- CCND1 (cyclin D1)
- MADD (MAP kinase activating death domain)
- PIK3CA (phosphatidylinositol-4,5-bisphosphate 3-kinase catalytic subunit alpha)
- KAT2B (lysine acetyltransferase 2B)
- CDKN1C (cyclin dependent kinase inhibitor 1C)
- DAXX (death domain associated protein)
- ERCC6 (ERCC excision repair 6, chromatin remodeling factor)
- PRKAR1B (protein kinase cAMP-dependent type I regulatory subunit beta)
- CDK5R2 (cyclin dependent kinase 5 regulatory subunit 2)
- TRIB1 (tribbles pseudokinase 1)
- TESC (tescalcin)
- PAK2 (p21 (RAC1) activated kinase 2)
- GAS6 (growth arrest specific 6)
- ERBB3 (erb-b2 receptor tyrosine kinase 3)
- NKX3-1 (NK3 homeobox 1)
- CDK4 (cyclin dependent kinase 4)
- CIB1 (calcium and integrin binding 1)
- NCKAP1L (NCK associated protein 1 like)
- TOM1L1 (target of myb1 like 1 membrane trafficking protein)
- CCNH (cyclin H)
- CDKN2D (cyclin dependent kinase inhibitor 2D)
- ANGPT4 (angiopoietin 4)
- ELP3 (elongator acetyltransferase complex subunit 3)
- GREM1 (gremlin 1, DAN family BMP antagonist)
- SFN (stratifin)
- ANKRD54 (ankyrin repeat domain 54)
- CDKN1B (cyclin dependent kinase inhibitor 1B)
- DBF4B (DBF4B-CDC7 kinase regulatory subunit)
- MT3 (metallothionein 3)
- MAP2K1 (mitogen-activated protein kinase kinase 1)
- HEXIM2 (HEXIM P-TEFb complex subunit 2)
- MACROH2A1 (macroH2A.1 histone)
- HYAL2 (hyaluronidase 2)
- GMFB (glia maturation factor beta)
- CXCL10 (C-X-C motif chemokine ligand 10)
- FGF13 (fibroblast growth factor 13)
- MBIP (MAP3K12 binding inhibitory protein 1)
- CCNY (cyclin Y)
- CCL5 (C-C motif chemokine ligand 5)
- NRG1 (neuregulin 1)
- CAMK2N2 (calcium/calmodulin dependent protein kinase II inhibitor 2)
- CKS1B (CDC28 protein kinase regulatory subunit 1B)
- SOCS5 (suppressor of cytokine signaling 5)
- WNT11 (Wnt family member 11)
- CASP3 (caspase 3)
- PRKAG2 (protein kinase AMP-activated non-catalytic subunit gamma 2)
- DNAJC3 (DnaJ heat shock protein family (Hsp40) member C3)
- TRIB2 (tribbles pseudokinase 2)
- SPRED2 (sprouty related EVH1 domain containing 2)
- CDKN2A (cyclin dependent kinase inhibitor 2A)
- PPP1R1B (protein phosphatase 1 regulatory inhibitor subunit 1B)
- GHRL (ghrelin and obestatin prepropeptide)
- PKIG (cAMP-dependent protein kinase inhibitor gamma)
- RAPGEF4 (Rap guanine nucleotide exchange factor 4)
- TAOK3 (TAO kinase 3)
- SOCS2 (suppressor of cytokine signaling 2)
- TRIB3 (tribbles pseudokinase 3)
- CCNE1 (cyclin E1)
- HSPB1 (heat shock protein family B (small) member 1)
- CSNK2B (casein kinase 2 beta)
- EGF (epidermal growth factor)
- MAP2K2 (mitogen-activated protein kinase kinase 2)
- SOCS7 (suppressor of cytokine signaling 7)
- STK4 (serine/threonine kinase 4)
- EPO (erythropoietin)
- PRKAR1A (protein kinase cAMP-dependent type I regulatory subunit alpha)
- INCA1 (inhibitor of CDK, cyclin A1 interacting protein 1)
- IQGAP1 (IQ motif containing GTPase activating protein 1)
- FAF1 (Fas associated factor 1)
- CISH (cytokine inducible SH2 containing protein)
- SOCS4 (suppressor of cytokine signaling 4)
- STK3 (serine/threonine kinase 3)

Link: http://amigo.geneontology.org/amigo/term/GO:0019887
